# GM1 gangliosidosis type 1 ORPHA:79255

Organism: Homo sapiens
Source: Enrichr library Orphanet Augmented 2021
Set type: genes associated with a disease
Resource: http://www.orphadata.org/

Genes (101):
EDEM2, APMAP, TCTN3, PPIB, PGD, TM9SF1, ORMDL2, MGAT2, TXNDC12, DDOST, NAGLU, SURF4, NOP10, ARF4, STT3A, ANXA5, OSTC, RPN2, ERGIC3, ARPC3, TMED9, PIGT, YIPF3, SLC35A2, ELOVL1,
ATP6V0E1, SCAMP2, C14orf119, S100A11, OS9, COPB1, GLB1, M6PR, VKORC1, GLMP, PDIA3, PRDX4, PLOD3, GRN, RPN1, VPS25, PCK2, CLIC1, SSR2, HADHA, SDF2, TM9SF2, NPC2, PDIA5, C1GALT1C1,
COPZ1, SLC39A1, SEC23B, SLC35B2, CERS2, KDELR2, LAMTOR2, DAP, PDIA4, EXT2, NCSTN, SEC13, TAX1BP3, DNASE2, ETHE1, C5orf15, ATRAID, DPAGT1, GBA1, RNF181, ALG3, TMEM179B, SLC61A1, SNX17, GLA,
YIPF1, RNPEP, NAGA, SIL1, PSAP, CD63, SEC61A1, P4HB, PDIA6, HEXA, HEXB, GNS, DPP3, CAP1, TMBIM6, ERP29, LMAN2, MYDGF, GSS, DOLK, PTTG1IP, NEU1, ORAI3, FUCA2, LAPTM4A,
B4GALT1
